# zinc efflux transmembrane transporter activity

Organism: Gallus gallus
Source: Gene Ontology annotations
Aspect: molecular function
Evidence codes: IEA electronic annotation; ISS sequence or structural similarity

Enables the transfer of a zinc ion or zinc ions from the inside of the cell to the outside of the cell across a membrane.

Genes annotated directly (1):
- SLC39A9 (solute carrier family 39 member 9): enables, IEA; ISS

Identifier: GO:0022883
Synonyms: zinc efflux permease activity
Parent terms: is a zinc ion transmembrane transporter activity; is a monoatomic cation efflux transmembrane transporter activity
